Organism: Homo sapiens
Source: DisGeNET, curated associations
Class: Disease or Syndrome

Associated genes (6):
- CAT (catalase): score 0.30; CTD; 1 papers
- PSEN1 (presenilin 1): score 0.30; CTD; 1 papers
- PSEN2 (presenilin 2): score 0.30; CTD; 1 papers
- PTGS2 (prostaglandin-endoperoxide synthase 2): score 0.30; CTD; 1 papers
- SOD1 (superoxide dismutase 1): score 0.30; CTD; 1 papers
- SOD2 (superoxide dismutase 2): score 0.30; CTD; 1 papers

Disease: Asphyxia Neonatorum
UMLS: C0004045
